protein localization to microvillus
Homo sapiens, Gene Ontology annotations

A process in which a protein is transported to, or maintained in, a location within a microvillus.

Identifier: GO:1904106
Synonyms: protein localisation in microvillus; protein localisation to microvillus; protein localization in microvillus
Parent terms: is a protein localization to actin cytoskeleton
Aspect: biological process
Evidence codes: IBA biological aspect of ancestor; IEA electronic annotation; IMP mutant phenotype; ISS sequence or structural similarity

Genes annotated directly (2):
- ANKS4B (ankyrin repeat and sterile alpha motif domain containing 4B): involved in, IMP PMID:26812018; IBA
- USH1C (USH1 protein network component harmonin): involved in, IMP PMID:24725409; IMP PMID:26812018; ISS; IEA
